Organism: Caenorhabditis elegans
Source: WormEnrichr library GO Biological Process GeneRIF
Set type: genes linked to the term through PubMed papers that mention both

Genes (37):
aak-2, phb-1, dyn-1, ccm-3, crim-1, rab-10, mir-51, tsp-14, ist-1, aipr-1, dat-1, sep-1, cnnm-3, ptrn-1, tsp-12, atf-7, madd-3, unc-108, sod-1, pmk-3, mapk-15, sup-17, fpn-1.1, dlk-1, cnnm-1,
atg-9, dapk-1, clk-1, lrk-1, rab-28, lpr-1, gop-1, mod-5, haf-4, sek-3, sar-1, dlg-1

Set: peptide transport (GO:0015833)
